# choledochal cyst

Organism: Xenopus tropicalis
Source: Alliance of Genome Resources disease annotations
Evidence codes: IEA electronic annotation

A bile duct disease characterized by cystic dilation of one or more extrahepatic or intrahepatic bile ducts.

Associated genes (1):
- LOC100485014 (merlin): implicated via orthology, IEA based on nf2b (Dre)

Further genes annotated to more specific terms (1):
wdr19

Identifier: DOID:899
Synonyms: Bile Duct Cyst; bile duct cysts; biliary cyst; Choledochal Cysts; Choledochal Cyst, Type I; Choledochal Cyst, Type II
Parent terms: is a bile duct disease; is a Digestive System Abnormalities; is a Cysts
Child terms with annotated genes: Caroli disease (1)
